perinuclear region of cytoplasm
Gallus gallus, Gene Ontology annotations

Cytoplasm situated near, or occurring around, the nucleus.

Identifier: GO:0048471
Parent terms: is a cellular anatomical structure; part of cytoplasm
Child terms with annotated genes: perinuclear theca (4); perinuclear endoplasmic reticulum (10)
Aspect: cellular component
Evidence codes: IBA biological aspect of ancestor; IDA direct assay; IEA electronic annotation; ISS sequence or structural similarity

Genes annotated directly (22):
- ATP2A1 (ATPase, Ca++ transporting, cardiac muscle, fast twitch 1): located in, ISS
- ATP7B (ATPase copper transporting beta): colocalizes with, IEA
- BDNF (brain derived neurotrophic factor): located in, ISS
- BVES (blood vessel epicardial substance): located in, IDA PMID:11493530
- CERT1 (ceramide transporter 1): colocalizes with, IEA
- DPH1 (diphthamide biosynthesis 1): is active in, IEA
- FN1 (fibronectin 1): located in, IDA (part of somite) PMID:6998561
- HCRT (hypocretin neuropeptide precursor): is active in, IBA | located in, IDA (part of proventriculus; part of duodenal epithelium; part of ileum; part of caecum epithelium; part of nerve fiber) PMID:24636542; IEA
- HSP90B1 (heat shock protein 90 beta family member 1): is active in, IBA | located in, IDA PMID:18459044; IEA
- INHBB (inhibin beta B subunit): located in, ISS; IEA
- ITGB1 (integrin subunit beta 1): colocalizes with, IEA | located in, IEA
- PDLIM7 (PDZ and LIM domain 7): located in, IDA (part of epicardium) PMID:16880269
- PYGB (phosphorylase, glycogen; brain): located in, IDA (part of inner nuclear layer of retina) PMID:17940897
- RARB (retinoic acid receptor beta): located in, IDA (part of ear hair cell) PMID:8789806
- SNX5 (sorting nexin 5): part of, IEA
- STX10 (syntaxin 10): located in, ISS; IEA
- TENM1 (teneurin transmembrane protein 1): located in, ISS
- TFRC (transferrin receptor): located in, IEA | part of, IEA
- TP53BP2 (tumor protein p53 binding protein 2): colocalizes with, IEA | is active in, IBA
- TRAPPC12 (trafficking protein particle complex 12): colocalizes with, IEA
- UBE2I (ubiquitin conjugating enzyme E2 I): is active in, IEA
- VCL (vinculin): located in, ISS; IEA

Genes annotated directly: located in, IEA (318):
STBD1, RAB24, USP20, GALNT3, CYLD, AMFR, TLR4, MAPK8IP3, NRBP1, MYO1B, AGGF1, LAPTM5, PPP1R16B, INPP5K, PTK2, CALCOCO2, PICK1, EIF4A2, WRNIP1, DMTN, PSTPIP1, ABCA1, STOM, TRAF6, ECE1,
ZFYVE1, DGKI, PTK2B, MYRIP, IGF2BP1, ENPP3, ITGB1BP1, EMP2, NDOR1, HTT, SNAP25, VPS53, HHATL, PKN3, RACK1, XRCC3, PARK2, USP2, UNC45A, TAF8, A0A8V0XYT9, AKAP6, PUM2, EXOC1, ARFGEF2,
PDCD6, SNCG, PCSK9, BRI3, CD34, KCNS2, SLC11A2, OPTN, CASC3, PTCH1, CCNF, LMTK2, PLD1, CORO1B, CHGA, EGFR, TPD52, DCTN3, DNAJA4, SCN5A, MAD2L1, NMRAL1, CNTRL, WWC1, NHLRC1,
FMN2, DLG1, A0A8V0X5B8, LAMP1, ARFGEF1, JCAD, SLC2A12, NICOL1, RAB3C, CALN1, CDKN3, PIK3R1, DNAJB6, CYB5R4, WBSCR22, BANK1, MTPN, NOCT, APC2, NELL1, STC2, A0A8V0ZS95, CA4, M6PR, MLPH,
MTMR9, OSBP, RAD51, MSN, TYR, YWHAB, PRR7, TAF10, RAD51C, NEDD4, ATP6V0A1, NCS1, AXIN1, CCAR1, LOC395944, CHODL, ATP6V0A2, FBXL5, MAP1S, AURKB, HYAL2, P2RX4, SIRT2, SNAP47, TRAPPC2,
CYFIP2, TRIM37, CTIF, MAP6, RNF41, VPS54, YTHDC2, CDK5R1, SEC31A, INF2, PINK1, GOLGA2, PCASP1, GPER1, SEZ6, BUB1B, CEP43, HSPA8, GAK, BAG5, APC, DGAT2, PKP1, MMD2, EXOC8,
CABP7, SYT4, S100B, TMEM192, ACSL3, ROS1, FER1L6, PHEX, SHTN1, PARK7, DNM1L, EPG5, ANKRD13A, MAP7, VPS4A, HECTD3, LRPPRC, RAB3A, SH3RF1, AP1G1, CTSB, PTGDS, ITM2C, TRAPPC2L, FIGNL1,
SLIRP, HIF1AN, PRKCD, GGPS1, SLC30A7, PRKCE, LOC420294, FXR1, LOC121107581, RAB34, APP, COX16, MEX3D, FLRT1, SLC5A1, STMN2, CLU, LRAT, CYTIP, PLSCR1, DNAJA1, PLEKHF1, TGFA, ATP7A, COPS5,
MLC1, DCUN1D3, KIRREL1, COPS8, A0A8V0ZCX9, NLRC3, ARHGAP10, MCM3, BICD1, VPS33B, OLFM4, USP33, CIB1, STX16, RAB11FIP4, APBA3, MAEL, SEC23B, RAPGEF2, SNF8, PAFAH1B1, FMR1, RSBN1, RPS6, RASGRP3,
DAB1, AQP2, TNKS2, CSNK1D, FZD9, AANAT, VPS33A, TAOK1, CDK5RAP2, ATP9B, SLC9A3R1, UPF2, NOS2, VPS35, STX8, INHBA, SLK, UNC45B, TSNAX, CCNT2, COPS3, ERBB2, PRDX6, ASPSCR1, CYFIP1,
SPAST, STAT1, CERKL, PDLIM4, ALOX5, EIF4H, MYO9B, HCN4, UBQLN4, VTI1B, NF2, NEURL1, NDRG1, PKHD1, CAPN6, AIFM1, RTRAF, TSC2, FBXW8, DCPS, EZR, TWF2, TH, CLN5, MOSPD1,
CALR, HIP1R, OBSL1, KCNH2, PLCZ1, SEC16A, ATP2C2, CDH1, ATXN10, ABL1, EXOC3, RAB40B, KIF20B, SCEL, TSPAN1, DICER1, DEPDC5, CTNNB1, NOX4, SYAP1, UBR5, STK26, ANKRD13B, ATP9A, FAF1,
SPAG9, ATG7, KLHL20, PCLAF, EIF2AK2, UBQLN1, SEC23A, LGMN, NPC1, HMOX1, MAPKAP1, MAP3K4, KCNS1, SORT1, SEPTIN9, GALNT2, ANKRD13D, CLDN19

Genes annotated directly: is active in, IBA | located in, IEA (18):
SYNJ1, EHD3, NANOS1, S100A6, A0A8V0X5D3, COBL, MTMR14, CAV2, RANGAP1, SPMIP6, CAV1, HSP90AB1, RASEF, RNF207, TLK2, EHD4, LOC107049991, CHERP

Genes annotated directly: located in, IEA; ISS (13):
- ACTN4 (actinin, alpha 4)
- HMGB2 (high mobility group box 2)
- HSF1 (heat shock transcription factor 1)
- KLHL7 (kelch like family member 7)
- LAMB1 (laminin subunit beta 1)
- MYO6 (myosin VI)
- NTRK2 (neurotrophic receptor tyrosine kinase 2)
- NXT2 (nuclear transport factor 2 like export factor 2)
- RAB10 (RAB10, member RAS oncogene family)
- SLC39A9 (solute carrier family 39 member 9)
- SRC (SRC proto-oncogene, non-receptor tyrosine kinase)
- TMEM173 (transmembrane protein 173)
- TPD52L1 (tumor protein D52-like 1)

Genes annotated directly: is active in, IBA (8):
S100A14, HSP90AA1, LOC107050955, SYNJ2, NANOS3, PPP1R13B, MYO16, SYNE2

Further genes annotated to more specific terms (10):
- A0A8V1ADX9
- ADAM10 (ADAM metallopeptidase domain 10)
- CAPN2 (calpain 2)
- CAPZA3 (capping actin protein of muscle Z-line alpha subunit 3)
- CAPZB (capping actin protein of muscle Z-line beta subunit)
- OSBP2 (oxysterol binding protein 2)
- OSBPL2 (oxysterol binding protein like 2)
- OSBPL6 (oxysterol binding protein like 6)
- OSBPL7 (oxysterol binding protein like 7)
- WBP2NL (WBP2 N-terminal like)
